Organism: Rattus norvegicus
Source: Gene Ontology annotations
Aspect: biological process
Evidence codes: IEA electronic annotation; ISO sequence orthology; ISS sequence or structural similarity

Genes annotated directly (2):
- Pld4 (phospholipase D family, member 4): involved in, IEA; ISO
- Pld3 (phospholipase D family, member 3): involved in, ISS; IEA; ISO

GO term: positive regulation of intralumenal vesicle formation
Any process that activates or increases the frequency, rate or extent of intralumenal vesicle formation.
Identifier: GO:1905367
Synonyms: positive regulation of endosome membrane budding; up regulation of endosome membrane budding; up regulation of intralumenal vesicle formation; up-regulation of endosome membrane budding; up-regulation of intralumenal vesicle formation; upregulation of endosome membrane budding
Parent terms: is a positive regulation of transport; is a positive regulation of endosome organization; is a regulation of intralumenal vesicle formation
Regulates: positively regulates intralumenal vesicle formation
